GO term: RNA polymerase II core complex assembly
Species: Arabidopsis thaliana
Database: Gene Ontology annotations
Description: The aggregation, arrangement and bonding together of a set of components to form the eukaryotic RNA polymerase II core complex.
Identifier: GO:1990114
Synonyms: DNA-directed RNA polymerase II, core complex assembly
Parent terms: is a protein-containing complex assembly
Aspect: biological process
Evidence codes: IBA biological aspect of ancestor

Genes annotated directly (1):
- PFD5 (prefoldin 5): involved in, IBA
